microRNA set: protein refolding (GO:0042026)
Species: Rattus norvegicus
Database: miEAA, GO Annotations indirect mature

microRNAs (4):
rno-miR-1-3p rno-miR-17-5p rno-miR-378a-3p rno-miR-378a-5p
